meiotic spindle organization
Mus musculus, Gene Ontology annotations

A process that is carried out at the cellular level which results in the assembly, arrangement of constituent parts, or disassembly of the microtubule spindle during a meiotic cell cycle.

Identifier: GO:0000212
Synonyms: meiotic spindle organisation; spindle organization during meiosis
Parent terms: is a spindle organization; is a meiotic cell cycle process
Child terms with annotated genes: meiotic spindle elongation (1); meiotic spindle assembly (18)
Aspect: biological process
Evidence codes: IBA biological aspect of ancestor; IDA direct assay; IEP expression pattern; IMP mutant phenotype

Genes annotated directly (11):
- Asb7 (ankyrin repeat and SOCS box-containing 7): acts upstream of or within, IMP PMID:33251222
- Atrx (ATRX, chromatin remodeler): acts upstream of or within, IMP PMID:15242786
- Aurka (aurora kinase A): acts upstream of or within, IMP (occurs in oocyte) PMID:14695913
- Dicer1 (dicer 1, ribonuclease type III): involved in, IMP PMID:24209619
- Espl1 (extra spindle pole bodies 1, separase): acts upstream of or within, IMP PMID:14561405
- Katnal2 (katanin p60 subunit A-like 2): involved in, IBA
- Mei1 (meiotic double-stranded break formation protein 1): acts upstream of or within, IMP (occurs in oocyte) PMID:30388401
- Mos (Mos proto-oncogene, serine/threonine kinase): involved in, IMP (happens during female meiosis II) PMID:8631259
- Myh9 (myosin, heavy polypeptide 9, non-muscle): acts upstream of or within, IDA (occurs in oocyte) PMID:9725909
- Tubg1 (tubulin, gamma 1): involved in, IEP PMID:15007207; IBA
- Tubg2 (tubulin, gamma 2): involved in, IBA

Further genes annotated to more specific terms (17):
Aspm, Ccnb2, Cenpe, Dcaf13, Ddb1, Fbxo5, Golga2, Ndc80, Ppp2r1a, Pten, Septin1, Ska1, Ska2, Ska3, Wapl, Washc1, Washc5
